Organism: Homo sapiens
Source: DSigDB
Evidence: kinase inhibitor profiling, Roche panel

Targets (7):
- PDGFRA (platelet derived growth factor receptor alpha): Ki 6.30957 nM
- ABL1 (ABL proto-oncogene 1, non-receptor tyrosine kinase): Ki 3.16228 nM
- KIT (KIT proto-oncogene, receptor tyrosine kinase): Ki 10.0 nM
- AURKB (aurora kinase B): Ki 7.94328 nM
- KDR (kinase insert domain receptor): Ki 3.98107 nM
- PDGFRB (platelet derived growth factor receptor beta): Ki 0.630957 nM
- FLT1 (fms related receptor tyrosine kinase 1): Ki 7.94328 nM

Compound: (E)-N-Methyl-2-((3-(2-(pyridin-2-yl)vinyl)-1H-indazol-6-yl)thio)benzamide
